# biogenic amine catabolic process

Organism: Danio rerio
Source: Gene Ontology annotations
Aspect: biological process
Evidence codes: IDA direct assay

The chemical reactions and pathways occurring at the level of individual cells resulting in the breakdown of biogenic amines, any of a group of naturally occurring, biologically active amines, such as norepinephrine, histamine, and serotonin, many of which act as neurotransmitters.

Genes annotated directly (1):
- maoa (monoamine oxidase a): acts upstream of or within, IDA PMID:21354322 | involved in, IDA PMID:15621520; IDA PMID:16917825

Further genes annotated to more specific terms (7):
- comtb (catechol-O-methyltransferase b)
- paox (polyamine oxidase)
- smox (spermine oxidase)
- comta (catechol-O-methyltransferase a)
- tomt (transmembrane O-methyltransferase)
- hnmt (histamine N-methyltransferase)
- paox1 (polyamine oxidase (exo-N4-amino) 1)

Identifier: GO:0042402
Synonyms: biogenic amine breakdown; biogenic amine catabolism; biogenic amine degradation
Parent terms: is a amine catabolic process
Child terms with annotated genes: histamine catabolic process (1); polyamine catabolic process (3); phenylethylamine catabolic process (1); catecholamine catabolic process (3)
